Set: Pentose Phosphate Pathway WP369
Species: Saccharomyces cerevisiae
Database: YeastEnrichr library WikiPathways 2018
Set type: genes taking part in a curated pathway

Genes (10):
SOL4 SOL3 TKL2 GND1 TAL1 RPE1 ZWF1 GND2 RKI1 TKL1
